# IHF-DNA complex

Organism: Pseudomonas aeruginosa PAO1
Source: Gene Ontology annotations
Aspect: cellular component
Evidence codes: IBA biological aspect of ancestor

A protein-DNA complex containing IHF heterodimers (an alpha and a beta chain) bound to DNA. IHF binds to double-stranded DNA in a structure- and sequence-specific manner and bends the DNA into a nucleosome-like structure, the bacterial nucleoid.

Genes annotated directly (2):
- himA (integration host factor subunit alpha): part of, IBA
- himD (integration host factor subunit beta): part of, IBA

Identifier: GO:1990177
Synonyms: IHF complex; IHFa-IHFb-DNA complex
Parent terms: is a protein-DNA complex; is a DNA bending complex; part of bacterial nucleoid
